# negative regulation of translational initiation in response to stress

Organism: Aspergillus nidulans FGSC A4
Source: Gene Ontology annotations
Aspect: biological process
Evidence codes: IBA biological aspect of ancestor

Any process that stops, prevents or reduces the rate of translation initiation as a result of a stimulus indicating the organism is under stress.

Genes annotated directly (2):
- cpcC (serine/threonine-protein kinase gcn2): involved in, IBA
- ANIA_07321 (protein hriA): involved in, IBA

Further genes annotated to more specific terms (1):
ded1

Identifier: GO:0032057
Synonyms: down regulation of translation initiation in response to stress; down-regulation of translation initiation in response to stress; downregulation of translation initiation in response to stress
Parent terms: is a negative regulation of translational initiation; part of response to stress
Child terms with annotated genes: negative regulation of cytoplasmic translational initiation in response to stress (1)
